Disease: Sotos syndrome
Species: Drosophila melanogaster
Database: Alliance of Genome Resources disease annotations
Description: A syndrome that occurs rarely and is characterized by excessive physical growth during the first 2 to 3 years of life and that has material basis in heterozygous mutation in the NSD1 gene or deletion in the chromosome region 5q35 that includes the NSD1 gene.
Identifier: DOID:0112103
Synonyms: cerebral gigantism; cerebral gigantisms; chromosome 5q35 deletion syndrome; NSD1-RELATED CONDITION; NSD1-RELATED DISORDERS; Soto's syndrome
Parent terms: is a autosomal dominant disease; is a chromosomal disease; is a syndrome; is a Multiple Abnormalities
Evidence codes: IEA electronic annotation

Associated genes (1):
- NSD (Nuclear receptor binding SET domain protein): implicated, CEA (TI{TI}NSD<CRISPR>) PMID:33864616 | implicated via orthology, IEA based on NSD1 (Hsa)
